Transcription factor: TRAFD1 (TRAF-type zinc finger domain containing 1)
Species: Homo sapiens
Database: ChEA3 tissue library, brain
Content: genes co-expressed with the factor in samples of this tissue

Co-expressed genes (300):
TUBA1A, PRKAG3, LCE6A, OR8H2, OR4A7P, YRDCP3, RP11-536C10.20, TEX44, KRT8P9, RP11-551G24.3, AC009237.10, AC092580.1, REXO1L3P, MAGED2, PRR13P2, TRAV2, TUBB2BP1, TUBB, AC121251.1, RP11-927P21.4, CLCNKB, AL109927.1, RFPL4AP6, CH17-13I23.2, DUX4L17,
RP11-1223D19.1, EIF4G2, VN1R51P, AC008069.2, RP1-52D1.1, OR4N1P, SIX1, RP5-1189B24.1, AP000647.3, MTND6P24, RP13-492C18.2, ACLY, ABHD4, LINC03041, MTND6P2, NXPE4, GXYLT1P2, RP11-551G24.2, ENO1, AC007326.12, MAGEC3, USP22, SF3B3, EEF1G, NREP,
ATP5F1B, TMED1, MTND6P9, GUCA1B, RP11-488L18.6, TRAV1-2, BLCAP, OR7E156P, RP11-146F11.4, PSMB5, ST8SIA2, TMBIM6, ATAT1, OR5AM1P, ZNF300P1, DPYSL2, RPL7AP65, MTND1P28, AC008746.5, CTNND1, HYAL1, RP11-680E19.2, EIF1P5, RP11-266L9.6, PRDX2,
UBC, SEMA6A, FXYD6, SCGB1A1, RP11-12L8.2, ERGIC3, CRMP1, CXCR4, ACTB, FAM234B, WDR6, RP11-115P21.1, AC068724.1, NBPF6, UBE2V1P1, DCHS1, FNBP1L, PPIB, TRO, TXLNA, PGD, PTGFRN, THRAP3, COPZ1, ACTG1P4,
HMGCS1, PSMC4, PSMB6, VPS28, TPI1, MYL6, RGMB, TUBB2A, AC096553.5, AC108938.5, PHGDH, NONO, FDFT1, MAGED1, RNF185, PAFAH1B3, DPYSL3, SEC31A, SUPT16H, ARPC4-TTLL3, IDH1, TP53BP1, COPA, STAT3, GSTP1,
PSMB3, RELA, NUP93, LGALS3BP, LAPTM4A, RP3-391O22.3, EZR, GLYATL1P4, GRM8, PHPT1, UBA1, TOB1, AC003005.4, CEP170, ILK, CICP18, CCT3, CTA-963H5.5, CPNE1, DDX5, E2F6P1, BNIP3L, GAPDH, EDC3, DCX,
RBM23, MASP1, SLC44A2, NDUFA13, NOL4L, IST1, CTC-457E21.5, MIR9-1HG, RP11-111A24.2, AC139712.1, RP11-697H9.5, ACTG1, PRMT2, DCAF7, NFKBIZ, KDM5B, RP11-160N1.11, RFPL4A, SEMA4G, RP11-335G20.7, SPATA31D1, EXTL3, NKAIN1, PLOD1, DHCR7,
DENND4C, AC015922.7, SUPT20H, CORO1C, NT5DC2, PIK3CA, NCAPD2, ARID1A, DHX15, RP11-15E1.6, DDR1, UBAP2L, XRCC5, KIF22, SELENON, ESPL1, ARPIN-AP3S2, HIGD1AP16, MAGED4, ROBO1, RBM5, LAMB2, MLLT11, GALT, RIMKLB,
VAT1, GNG2, HSPA8, FADS2, FKBP9, AREL1, CTC-493P15.2, COPB2, AK4P3, RP11-599B13.6, ADAM9, SLC39A6, OR7E116P, YIPF3, RP11-500M8.7, RP11-568G11.5, ZNF410, SETDB1, XPR1, FCRL3, NUTM2E, KIAA1549, CPNE3, KLF10, FASTKD4,
ARF4, ST6GAL2, KCTD9P5, NFIA, FLOT2, TBX5, IGSF3, SPDYE8, LDHB, GAL3ST4, KIDINS220, KPNA7, SLC10A1, GLG1, RPN1, CCT7, RBM4, PIAS3, ARHGAP1, TMEM222, HMGN4, NYNRIN, SQLE, DPYSL5, TUBB3,
CAP1, SEC61A1, GDI2, DHX8, ACOT2, DNAJB4, CDC42, ILF2, AC008171.1, UNC13B, CTTN, MEX3C, BNIP3P36, IRGQ, CTNNA1, LURAP1L, NUP188, GNAI3, NCSTN, CFHR3, MTND6P15, ZMYM3, POLDIP3, PLA2G15, TET3,
AC005077.5, RP11-673C5.1, FARSA, RP11-667M19.4, GSTM2, RP11-4K3__A.3, PATZ1, TNFAIP1, RP11-497J7.1, H3-3B, COQ9, UBB, GABPB1, WDFY2, DNAJC13, STK36, NUDCD3, VPS16, TSPY1, ARMCX6, PAPSS1, SF3B1, CNN2P2, MID1, RAF1
